Organism: Homo sapiens
Source: Gene Ontology annotations
Aspect: biological process
Evidence codes: IBA biological aspect of ancestor; IDA direct assay

Genes annotated directly (1):
- DERA (deoxyribose-phosphate aldolase): involved in, IDA PMID:9226884; IBA

Further genes annotated to more specific terms (4):
PNP, XDH, GDA, CDA

GO term: 2'-deoxyribonucleoside catabolic process
The chemical reactions and pathways resulting in the breakdown of any one of a family of organic molecules consisting of a purine or pyrimidine base covalently bonded to a sugar deoxyribose (a deoxyribonucleoside).
Identifier: GO:0046121
Synonyms: deoxyribonucleoside breakdown; deoxyribonucleoside catabolic process; deoxyribonucleoside catabolism; deoxyribonucleoside degradation
Parent terms: is a 2'-deoxyribonucleoside metabolic process; is a nucleoside catabolic process
Child terms with annotated genes: deoxyinosine catabolic process (2); deoxyadenosine catabolic process (2); deoxyguanosine catabolic process (3); pyrimidine deoxyribonucleoside catabolic process (1)
